# congenital muscular dystrophy-dystroglycanopathy type A7

Organism: Homo sapiens
Source: Alliance of Genome Resources disease annotations
Evidence codes: IAGP association of genotype and phenotype

A congenital muscular dystrophy-dystroglycanopathy type A that has material basis in homozygous or compound heterozygous mutation in ISPD on 7p21.2-p21.1.

Associated genes (1):
- CRPPA (CDP-L-ribitol pyrophosphorylase A): implicated, IAGP

Identifier: DOID:0111234
Synonyms: congenital muscular dystrophy-dystroglycanopathy A7; congenital muscular dystrophy-dystroglycanopathy with brain and eye anomalies, type A7; MDDGA7; muscular dystrophy-dystroglycanopathy (congenital with brain and eye anomalies), type A, 7; Walker-Warburg syndrome or muscle-eye-brain disease, ISPD-related
Parent terms: is a congenital muscular dystrophy-dystroglycanopathy type A
